early-onset epilepsy 2
Homo sapiens, Rat Genome Database disease ontology annotations

An epilepsy characterized by neonatal to childhood onset of generalized tonic-clonic seizures that has material basis in heterozygous mutation in the SETD1A gene on chromosome 16p11.2.

Identifier: DOID:0070471
Synonyms: early-onset epilepsy-2 with or without developmental delay; EPEDD; EPEO2; EPILEPSY, EARLY-ONSET, WITH OR WITHOUT DEVELOPMENTAL DELAY
Parent terms: is a autosomal dominant disease; is a Developmental Disabilities; is a early-onset epilepsy
Evidence codes: IAGP association of genotype and phenotype

Genes annotated directly (1):
- SETD1A (SET domain containing 1A, histone lysine methyltransferase): IAGP from ClinVar; IAGP from OMIM; IAGP from ClinVar PMID:25741868
